Organism: Homo sapiens
Source: Harmonizome dataset Pathway Commons Protein-Protein Interactions
Set type: interacting protein
Association: protein-protein associations from low-throughput or high-throughput protein-protein interaction data
Measurement: association by data aggregation

Genes (45):
- CDC42BPB (CDC42 binding protein kinase beta)
- HSPD1 (heat shock protein family D (Hsp60) member 1)
- PRKCI (protein kinase C iota)
- MAP3K3 (mitogen-activated protein kinase kinase kinase 3)
- PGAP1 (post-GPI attachment to proteins inositol deacylase 1)
- HSPA1L (heat shock protein family A (Hsp70) member 1 like)
- MAP3K2 (mitogen-activated protein kinase kinase kinase 2)
- ONECUT1 (one cut homeobox 1)
- ASRGL1 (asparaginase and isoaspartyl peptidase 1)
- PARD6A (par-6 family cell polarity regulator alpha)
- CMYA5 (cardiomyopathy associated 5)
- PITPNA (phosphatidylinositol transfer protein alpha)
- GCH1 (GTP cyclohydrolase 1)
- UQCRH (ubiquinol-cytochrome c reductase hinge protein)
- HSP90AA1 (heat shock protein 90 alpha family class A member 1)
- ATP5F1B (ATP synthase F1 subunit beta)
- PRKCZ (protein kinase C zeta)
- ENO1 (enolase 1)
- GRN (granulin precursor)
- SIRT3 (sirtuin 3)
- HSPA9 (heat shock protein family A (Hsp70) member 9)
- MAPK7 (mitogen-activated protein kinase 7)
- SBF1 (SET binding factor 1)
- STAMBP (STAM binding protein)
- UGDH (UDP-glucose 6-dehydrogenase)
- RPL28 (ribosomal protein L28)
- YWHAZ (tyrosine 3-monooxygenase/tryptophan 5-monooxygenase activation protein zeta)
- HERC2 (HECT and RLD domain containing E3 ubiquitin protein ligase 2)
- NCAPD2 (non-SMC condensin I complex subunit D2)
- MYC (MYC proto-oncogene, bHLH transcription factor)
- HNF4A (hepatocyte nuclear factor 4 alpha)
- HSPA5 (heat shock protein family A (Hsp70) member 5)
- HSP90B1 (heat shock protein 90 beta family member 1)
- XRCC6 (X-ray repair cross complementing 6)
- LNX2 (ligand of numb-protein X 2)
- BAD (BCL2 associated agonist of cell death)
- HSP90AB1 (heat shock protein 90 alpha family class B member 1)
- ESRRA (estrogen related receptor alpha)
- GSK3B (glycogen synthase kinase 3 beta)
- MAX (MYC associated transcriptional regulator X)
- TTF2 (transcription termination factor 2)
- RIF1 (replication timing regulatory factor 1)
- GRB2 (growth factor receptor bound protein 2)
- ATP5F1A (ATP synthase F1 subunit alpha)
- SQSTM1 (sequestosome 1)

Set: MAP2K5
mitogen-activated protein kinase kinase 5. The protein encoded by this gene is a dual specificity protein kinase that belongs to the MAP kinase kinase family. This kinase specifically interacts with and activates MAPK7/ERK5. This kinase itself can be phosphorylated and activated by MAP3K3/MEKK3, as well as by atypical protein kinase C isoforms (aPKCs). The signal cascade mediated by this kinase is involved in growth factor stimulated cell proliferation and muscle cell differentiation. Three alternatively spliced transcript variants of this gene encoding distinct isoforms have been described. [provided by RefSeq, May 2011] (NCBI Entrez Gene Database, 5607)
Link: http://www.ncbi.nlm.nih.gov/gene/5607
